Disease: amelogenesis imperfecta type 1K
Species: Rattus norvegicus
Database: Alliance of Genome Resources disease annotations
Description: An amelogenesis imperfecta characterized by hypoplastic enamel of all teeth that has material basis in heterozygous mutation in the SP6 gene on chromosome 17q21.
Identifier: DOID:0060945
Synonyms: AI1K; amelogenesis imperfecta, hypoplastic type IK; amelogenesis imperfecta, type IK
Parent terms: is a autosomal dominant disease; is a amelogenesis imperfecta
Evidence codes: IEA electronic annotation

Associated genes (1):
- Sp6 (Sp6 transcription factor): implicated via orthology, IEA based on SP6 (Hsa)
